Organism: Sus scrofa
Source: Gene Ontology annotations
Aspect: molecular function
Evidence codes: IBA biological aspect of ancestor; IEA electronic annotation

Genes annotated directly (3):
- PRPF39 (pre-mRNA processing factor 39): contributes to, IBA
- SNRPC (small nuclear ribonucleoprotein polypeptide C): enables, IEA
- Sus scrofa (pig) U1 spliceosomal RNA (multiple genes): enables, IEA

Complexes and other annotated entities (24):
- U1 spliceosomal RNA (ENSSSCG00050013743.1): enables, IEA
- lncRNA (ENSSSCG00025031375.1): enables, IEA
- U1 spliceosomal RNA (ENSSSCG00005029996.1): enables, IEA
- U1 spliceosomal RNA (ENSSSCG00005000106.1): enables, IEA
- U1 spliceosomal RNA (ENSSSCG00005000516.1): enables, IEA
- snRNA (ENSSSCG00005000393.1): enables, IEA
- lncRNA (ENSSSCG00045013540.1): enables, IEA
- lncRNA (ENSSSCG00070010798.1): enables, IEA
- lncRNA (ENSSSCG00060017060.1): enables, IEA
- lncRNA (ENSSSCG00000044696.1): enables, IEA
- lncRNA (ENSSSCG00000058798.1): enables, IEA
- U1 spliceosomal RNA (ENSSSCG00005000661.1): enables, IEA
- partial U1: enables, IEA
- lncRNA (ENSSSCG00005013713.1): enables, IEA
- lncRNA (ENSSSCG00050065084.1): enables, IEA
- lncRNA (ENSSSCG00070010801.1): enables, IEA
- U1 spliceosomal RNA (ENSSSCG00005000231.1): enables, IEA
- U1 spliceosomal RNA (ENSSSCG00005000509.1, ENSSSCG00005000579.1): enables, IEA
- lncRNA (ENSSSCG00025046619.1): enables, IEA
- U1 spliceosomal RNA (ENSSSCG00035058865.1): enables, IEA
- U1 spliceosomal RNA (ENSSSCG00060062929.1): enables, IEA
- U1 spliceosomal RNA (ENSSSCG00005000746.1): enables, IEA
- U1 spliceosomal RNA (ENSSSCG00005000641.1): enables, IEA
- U1 spliceosomal RNA (ENSSSCG00045035643.1): enables, IEA

GO term: pre-mRNA 5'-splice site binding
Binding to a pre-mRNA 5' splice site sequence.
Identifier: GO:0030627
Synonyms: pre-mRNA 5' splice site binding
Parent terms: is a pre-mRNA binding
